Organism: Homo sapiens
Source: miEAA, miRPathDB GO Biological process mature

microRNAs (3):
- hsa-miR-148a-3p
- hsa-miR-152-3p
- hsa-miR-505-5p

microRNA set: regulation of transforming growth factor beta activation
